Phenotype: suppression of head oscillations defective
Species: Caenorhabditis elegans
Database: WormBase phenotype annotations
Description: Animals fail to suppress head oscillations in response to anterior touch. In C. elegans, this behavior is a result of tyraminergic signaling.
Identifier: WBPhenotype:0001858
Parent terms: is a head behavior variant

Genes whose perturbation gives this phenotype (3):
- aak-2 (5'-AMP-activated protein kinase catalytic subunit alpha-2): (allele) WBPaper00031692
- lgc-55 (Ligand-Gated ion Channel): (allele) WBPaper00034683
- par-4 (Serine/threonine-protein kinase par-4): (allele) WBPaper00031692
